Phenotype: prothoracic tibial transverse row bristle
Species: Drosophila melanogaster
Database: FlyBase phenotype annotations (phenotypic class, or the anatomical structure affected)
Description: Any bristle located in one of 5-7 transversely oriented rows (TR) in the anterior distal side of the tibia. These bristles are thin, straight, more yellow and without bracts.
Identifier: FBbt:00004279
Synonyms: prothoracic tibial transverse bristle row
Parent terms: is a microchaeta; is a prothoracic leg mechanosensory bristle; is a prothoracic tibial bristle

Genes whose perturbation gives this phenotype (3):
- en (engrailed): en<1> PMID:4627463
- Gug (Grunge): Gug<35> (somatic clone) PMID:11874908
- kis (kismet): kis<S> (somatic clone) PMID:10021337
